Gene set: LISURIDE
Species: Homo sapiens
Database: Harmonizome dataset DGIdb Drug Targets 2026
Link: https://dgidb.org/results?searchType=drug&searchTerms=LISURIDE
Set type: drug
Association: protein-drug associations by data aggregation and curation
Measurement: association by data aggregation

Genes (16):
- DRD5 (dopamine receptor D5)
- DRD2 (dopamine receptor D2)
- HTR1A (5-hydroxytryptamine receptor 1A)
- DRD1 (dopamine receptor D1)
- HTR6 (5-hydroxytryptamine receptor 6)
- DRD4 (dopamine receptor D4)
- ADRA2B (adrenoceptor alpha 2B)
- HTR1D (5-hydroxytryptamine receptor 1D)
- HTR1B (5-hydroxytryptamine receptor 1B)
- DRD3 (dopamine receptor D3)
- HTR2B (5-hydroxytryptamine receptor 2B)
- ADRA2A (adrenoceptor alpha 2A)
- ADRA2C (adrenoceptor alpha 2C)
- ADRA1A (adrenoceptor alpha 1A)
- HTR2C (5-hydroxytryptamine receptor 2C)
- HTR2A (5-hydroxytryptamine receptor 2A)
